Organism: Homo sapiens
Source: miEAA, miRTarBase mature

microRNAs (10):
hsa-miR-124-3p, hsa-miR-144-3p, hsa-miR-17-5p, hsa-miR-335-5p, hsa-miR-370-3p, hsa-miR-374b-5p, hsa-miR-375-3p, hsa-miR-509-3p, hsa-miR-589-5p, hsa-miR-9-5p

microRNA set: MAP3K8
